# P-body assembly

Organism: Dictyostelium discoideum
Source: Gene Ontology annotations
Aspect: biological process
Evidence codes: IBA biological aspect of ancestor

The aggregation, arrangement and bonding together of proteins and RNA molecules to form a cytoplasmic mRNA processing body.

Genes annotated directly: involved in, IBA (5):
DDB_G0268244 DDB_G0281279 DDB_G0292914 ddx6 lsm4

Identifier: GO:0033962
Synonyms: cytoplasmic mRNA processing body assembly; P body assembly
Parent terms: is a membraneless organelle assembly
